# Receptor-mediated Endocytosis (GO:0006898)

Organism: Homo sapiens
Source: Enrichr library GO Biological Process 2026
Set type: genes annotated to a Gene Ontology biological process
Resource: http://www.geneontology.org/

Genes (143):
- ACE2 (angiotensin converting enzyme 2)
- ACKR3 (atypical chemokine receptor 3)
- ADM (adrenomedullin)
- ADRB2 (adrenoceptor beta 2)
- ADRB3 (adrenoceptor beta 3)
- AMN (amnion associated transmembrane protein)
- AP1B1 (adaptor related protein complex 1 subunit beta 1)
- AP1S1 (adaptor related protein complex 1 subunit sigma 1)
- AP2A1 (adaptor related protein complex 2 subunit alpha 1)
- AP2A2 (adaptor related protein complex 2 subunit alpha 2)
- AP2B1 (adaptor related protein complex 2 subunit beta 1)
- AP2M1 (adaptor related protein complex 2 subunit mu 1)
- AP2S1 (adaptor related protein complex 2 subunit sigma 1)
- APOE (apolipoprotein E)
- ARHGAP27 (Rho GTPase activating protein 27)
- ARHGEF37 (Rho guanine nucleotide exchange factor 37)
- ARRB2 (arrestin beta 2)
- ASGR1 (asialoglycoprotein receptor 1)
- CALCA (calcitonin related polypeptide alpha)
- CALCRL (calcitonin receptor like receptor)
- CANX (calnexin)
- CAV1 (caveolin 1)
- CAV2 (caveolin 2)
- CCDC158 (coiled-coil domain containing 158)
- CD36 (CD36 molecule (CD36 blood group))
- CD81 (CD81 molecule)
- CD9 (CD9 molecule)
- CLEC4M (C-type lectin domain family 4 member M)
- CLEC9A (C-type lectin domain containing 9A)
- CLN3 (CLN3 lysosomal/endosomal transmembrane protein, battenin)
- CLTA (clathrin light chain A)
- CLTB (clathrin light chain B)
- CLTC (clathrin heavy chain)
- CLTCL1 (clathrin heavy chain like 1)
- CTSL (cathepsin L)
- CTTN (cortactin)
- CUBN (cubilin)
- CXCL16 (C-X-C motif chemokine ligand 16)
- CXCL8 (C-X-C motif chemokine ligand 8)
- CXCR1 (C-X-C motif chemokine receptor 1)
- CXCR2 (C-X-C motif chemokine receptor 2)
- DAB2 (DAB adaptor protein 2)
- DLL1 (delta like canonical Notch ligand 1)
- DMBT1 (deleted in malignant brain tumors 1)
- DNAJC13 (DnaJ heat shock protein family (Hsp40) member C13)
- DNAJC6 (DnaJ heat shock protein family (Hsp40) member C6)
- DNM1 (dynamin 1)
- DNM2 (dynamin 2)
- DPP4 (dipeptidyl peptidase 4)
- ENTREP1 (endosomal transmembrane epsin interactor 1)
- EPS15 (epidermal growth factor receptor pathway substrate 15)
- FCER1G (Fc epsilon receptor Ig)
- FCER2 (Fc epsilon receptor II)
- FCGR2B (Fc gamma receptor IIb)
- FCHO1 (FCH and mu domain containing endocytic adaptor 1)
- FCHO2 (FCH and mu domain containing endocytic adaptor 2)
- FCHSD2 (FCH and double SH3 domains 2)
- FCMR (Fc mu receptor)
- FNBP1L (formin binding protein 1 like)
- FOLR1 (folate receptor alpha)
- FPR2 (formyl peptide receptor 2)
- GAK (cyclin G associated kinase)
- GAS7 (growth arrest specific 7)
- GHR (growth hormone receptor)
- GPR107 (G protein-coupled receptor 107)
- GRB2 (growth factor receptor bound protein 2)
- GRK2 (G protein-coupled receptor kinase 2)
- GRK3 (G protein-coupled receptor kinase 3)
- GRK4 (G protein-coupled receptor kinase 4)
- HFE (homeostatic iron regulator)
- HGS (hepatocyte growth factor-regulated tyrosine kinase substrate)
- HIP1R (huntingtin interacting protein 1 related)
- HSPG2 (heparan sulfate proteoglycan 2)
- INPP5F (inositol polyphosphate-5-phosphatase F)
- INSR (insulin receptor)
- ITCH (itchy E3 ubiquitin protein ligase)
- ITGAM (integrin subunit alpha M)
- ITGB1 (integrin subunit beta 1)
- ITGB2 (integrin subunit beta 2)
- LDLR (low density lipoprotein receptor)
- LDLRAD3 (low density lipoprotein receptor class A domain containing 3)
- LDLRAP1 (low density lipoprotein receptor adaptor protein 1)
- LILRB1 (leukocyte immunoglobulin like receptor B1)
- LILRB4 (leukocyte immunoglobulin like receptor B4)
- LMBR1L (limb development membrane protein 1 like)
- LMBRD1 (LMBR1 domain containing 1)
- LRP1 (LDL receptor related protein 1)
- LRP1B (LDL receptor related protein 1B)
- LRP2 (LDL receptor related protein 2)
- LRP3 (LDL receptor related protein 3)
- LY75 (lymphocyte antigen 75)
- LYVE1 (lymphatic vessel endothelial hyaluronan receptor 1)
- MAGI2 (membrane associated guanylate kinase, WW and PDZ domain containing 2)
- MARCO (macrophage receptor with collagenous structure)
- MICALL1 (MICAL like 1)
- MRC1 (mannose receptor C-type 1)
- MRC2 (mannose receptor C-type 2)
- MSR1 (macrophage scavenger receptor 1)
- NEDD4 (NEDD4 E3 ubiquitin protein ligase)
- NEDD4L (NEDD4 like E3 ubiquitin protein ligase)
- NLGN3 (neuroligin 3)
- PDLIM7 (PDZ and LIM domain 7)
- PI4KB (phosphatidylinositol 4-kinase beta)
- PICALM (phosphatidylinositol binding clathrin assembly protein)
- PIKFYVE (phosphoinositide kinase, FYVE-type zinc finger containing)
- PIP5K1C (phosphatidylinositol-4-phosphate 5-kinase type 1 gamma)
- PLA2R1 (phospholipase A2 receptor 1)
- PLXNB2 (plexin B2)
- PPT1 (palmitoyl-protein thioesterase 1)
- RAB15 (RAB15, member RAS oncogene family)
- RAB31 (RAB31, member RAS oncogene family)
- RAB5A (RAB5A, member RAS oncogene family)
- RAB9A (RAB9A, member RAS oncogene family)
- RAB9B (RAB9B, member RAS oncogene family)
- RABEPK (Rab9 effector protein with kelch motifs)
- RALA (RAS like proto-oncogene A)
- RALB (RAS like proto-oncogene B)
- RALBP1 (ralA binding protein 1)
- RAMP1 (receptor activity modifying protein 1)
- RAMP2 (receptor activity modifying protein 2)
- RAMP3 (receptor activity modifying protein 3)
- RNASEK (ribonuclease K)
- SCARB2 (scavenger receptor class B member 2)
- SCARF1 (scavenger receptor class F member 1)
- SCYL2 (SCY1 like pseudokinase 2)
- SFTPD (surfactant protein D)
- SNAP91 (synaptosome associated protein 91)
- SNCA (synuclein alpha)
- SNX1 (sorting nexin 1)
- SNX9 (sorting nexin 9)
- SORL1 (sortilin related receptor 1)
- STAB1 (stabilin 1)
- STAB2 (stabilin 2)
- STON1 (stonin 1)
- STON2 (stonin 2)
- SYK (spleen associated tyrosine kinase)
- SYNJ2 (synaptojanin 2)
- TFR2 (transferrin receptor 2)
- TFRC (transferrin receptor)
- TMEM108 (transmembrane protein 108)
- TPCN2 (two pore segment channel 2)
- VLDLR (very low density lipoprotein receptor)
- WASF1 (WASP family member 1)
